Organism: Homo sapiens
Source: Enrichr library DisGeNET
Set type: genes associated with a disease
Resource: https://www.disgenet.org

Genes (309):
ABI2, ACE, ACP1, ACTB, ADAM12, ADGRV1, AGTR2, AHR, AKR1B1, AKT1, ANGPT1, ANGPT2, ANGPT4, ANO1, APEX1, AR, ARNT, ATF3, ATF4, ATF7IP, ATN1, ATR, BAK1, BAX, BCL2,
BCL6, BCR, BET1L, BMP2, BRCA1, CASP3, CAV1, CBLIF, CCL2, CCN1, CCN2, CCN5, CCND1, CCNG1, CD24, CD34, CD44, CD6, CDK2, CDKN1A, CDKN1B, CDKN2A, CEBPB, CHST3, COL1A1,
COL3A1, COL4A5, COL4A6, COMT, CR2, CRABP2, CRIPTO, CSF2, CTNNB1, CTSL, CUX1, CXCL8, CXCR1, CYP17A1, CYP19A1, CYP1A1, CYP1B1, CYP2B6, CYP4F3, DDIT3, DEPDC5, DES, DNMT1, DNMT3A, DPT,
DRD1, DRD2, EBP, EDN1, EDNRA, EDNRB, EFEMP1, EGF, EGFR, EGR1, EGR2, EIF2AK2, EPHB2, EPO, ERBB2, ERBB3, ESR1, ESR2, ETS1, EWSR1, EZH2, F3, FAS, FBLN1, FBN1,
FBRS, FBXO8, FERMT2, FERMT3, FGF1, FGF2, FGFR1, FGFR3, FGR, FH, FIP1L1, FN1, FOS, FOXO1, FOXO3, FST, GAPDH, GH1, GHR, GJA1, GLI1, GNRH1, GNRH2, GNRHR, GNRHR2,
GPER1, GRB2, GSTM1, H19, HK2, HMGA2, HOXA10, HOXA11, HPGDS, HRAS, HSD17B2, HTC2, IGF1, IGF1R, IGF2, IGFBP1, IGFBP2, IGFBP3, IGFBP7, IKBKB, IL18, IL1B, IL1RN, IL2, IL4,
IL6, INHBA, ITGA2, ITGB1, KANSL1, KAT6B, KIT, KRAS, LAMB1, LIF, LMLN, LTBP1, LTBP2, MAPK1, MCL1, MDM2, MED12, MED13, MIB1, MIR200C, MIR21, MIR221, MIR29C, MIR93, MIRLET7A1,
MIRLET7C, MKI67, MMP1, MMP2, MMP3, MMP8, MMP9, MMRN1, MSLN, MSMB, MST1, MSTN, MT-CO2, MTOR, MUC16, MYC, NBR1, NCOA1, NCOA2, NCOR1, NCOR2, NES, NFAT5, NFKB1, NR3C1,
NR4A3, NTS, NTSR1, OGG1, ORC5, OSCP1, OXTR, PAEP, PAPPA, PARP1, PBX3, PCNA, PCP4, PDCD4, PDGFRA, PECAM1, PGR, PGR-AS1, PLAAT4, PLAG1, PLD5, POTEF, PPARA, PPARG, PPIG,
PPP1R15A, PR@, PRL, PRLHR, PRLR, PSMB9, PTCH1, PTEN, PTGS2, PTHLH, PTTG1, RAD51B, RBP1, REST, RFTN1, RIMS2, RXFP1, RXFP2, RXRA, S100A1, S100A11, S100A4, S100B, SARDH, SDHB,
SDS, SERPINE1, SERPINF2, SERPINH1, SFRP1, SHBG, SHH, SLC3A2, SLC5A3, SLC7A8, SMAD2, SMAD3, SMAD4, SMAD7, SMARCB1, SP1, SPHK1, SPINT1, SPINT2, SRC, TAC3, TACR3, TBPL2, TEK, TERT,
TET1, TET3, TFAP2C, TGFB1, TGFB3, TGFBR1, THBS1, THBS2, TIE1, TIMP2, TKTL1, TMEM132A, TMPRSS13, TNF, TNRC6B, TP53, TRIM27, TSC1, TSC2, TXN, VCAN, VEGFA, VPS51, VWF, WASF3,
WNT16, WNT5B, WNT7A, XRCC1, XRCC4, YWHAG, ZEB1, ZKSCAN7, ZNF185

Gene set: Fibroid Tumor
